# MBD4 (methyl-CpG binding domain 4, DNA glycosylase)

Organism: Homo sapiens
Source: ChEA3, ReMap ChIP-seq library
Content: genes near the strongest ChIP-seq peaks of the factor, merged over experiments

Putative targets (1446):
FN1, APOB, A2M, SRPRB, FGA, TF, RBM39, ERRFI1, FGL1, A2M-AS1, FGG, LINC00612, LINC00641, AFP, TFPI, NFS1, ROMO1, SNORD5, SNORA18, MIR1304, SNORA8, SNORA1, SNORD6, SNORA32, SNORA40,
SNORA25, CBX3, HNRNPA2B1, NEAT1, IRF2BP2, PCM1, VEZF1, SRSF1, BKGD, AHSG, HNMT, MIR21, GPC3, MIR612, HLF, ACTL7A, SCARNA9, RNU6-450P, RPS6KA3, MIR4444-1, HNRNPA3, LRAT, ALB, LYZ, DHRS2,
ACTL7B, FETUB, SNORA73B, SNORA73A, SNHG3, RCC1, LNCSRLR, IGFBP1, AKR1C1, YEATS4, TM4SF1-AS1, SNORD12, TM4SF1, SNORD12B, FGB, LINC00184, EIF1AX, MIR92A1, MIR19B1, MIR20A, MIR19A, SNORD12C, MIR18A, MIR17, ZNFX1,
ZFAS1, COX20, EIF1AX-AS1, HMGCS1, SLC38A2, MIR17HG, MDM2, PEG10, SGCE, INSIG2, PNN, MIR3128, TAF9B, CCL20, SNORD50B, TXNIP, SNHG5, HNRNPU, HNRNPH1, MT-ND3, MT-TR, MT-ND4L, MT-TG, MT-ND4, MT-TH,
MT-TS2, MT-TL2, SNORA20, MT-ND5, MIR3175, MT-CO3, KCNE5, SP5, MT-ATP6, MT-ATP8, MT-TK, MT-CO2, MT-TD, MT-TS1, CHD2, HNRNPC, LINC01124, MT-ND6, MT-TE, MT-CYB, TRAPPC6B, MT-CO1, MT-TY, MT-TC, MT-TN,
MT-TA, MT-TW, FNDC3B, MT-TT, MT-TP, MT-ND2, MT-TM, MT-TQ, MT-TI, MT-ND1, MT-TL1, PEG3, ZIM2, NCOA4, MIMT1, SNORA4, SNORA63, FGF18, SNORA81, MIR1248, MT-RNR2, MT-TV, SERPINA1, SNORD2, ACSL4,
MT-RNR1, MT-TF, RPL37A, SRSF3, MIR6728, SNORA29, SAT1, EIF4A2, MIR483, GK-AS1, HMGA2, SETD5, TGFBR2, HAUS6, SNORD17, THUMPD3-AS1, GK-IT1, MALAT1, CALCRL, PURPL, TCP1, RN7SL141P, MRPL18, KLF6, EML4,
NPM1, IGF2-AS, FUS, GAS5-AS1, MIR3912, SERPINA2, IGF2, MFSD11, SNORA24, SNORA33, SNORD100, SNHG8, SOD2-OT1, MIR636, MSH4, APOA2, PBLD, SNORD101, SNORA31, MSMO1, SRSF2, SNORD22, SNORD30, MGME1, SNX5,
RPS12, FAM13A-AS1, SNORD28, AFM, SNORD27, ZBTB37, ACAT2, SNORD26, TOMM40L, SAP25, SNORD25, ELL2, SNORD45B, HNRNPH3, SRSF6, SNHG1, GAS5, PYCARD-AS1, RNU6-1105P, SLC3A2, HSPE1, TCIM, GK, ENO1-AS1, HSPE1-MOB4,
MIR5187, RPL31, FAM184A, FCER1G, ENO1, EEF1A1, SPATA31J1, SNORD45A, MIR3925, SFPQ, TPT1-AS1, TPT1, PYCARD, H1-2, MAT2A, METTL23, SNORD45C, JMJD6, RPL9, LIAS, CHASERR, RNU6-387P, SNORA74C-1, RABGGTB, PRKAB2,
RNU6ATAC27P, H3C3, MIR5582, WDR74, RNU2-2, H2BC3, RNU6-1251P, NFE2L3, PLIN2, DUSP6, MMD, UGT2B10, SNORA50C, SNORD104, SNHG25, RNU6-304P, XBP1, PHF20, SNORA66, SNORA62, SNTB1, RFC4, MIR7-1, SNORD97, PLRG1,
MRPS18B, SRGAP3, ABALON, MTFR2, ACOT9, THUMPD3, PNLDC1, SNORA6, PPP1R10, RPS6, DGKI, SNORD21, MIR6787, RN7SL15P, MSMB, SNORD72, FBXO24, SCYL1, RPSA, GGCX, VAMP8, SNORA28, CP, BCL2L1, PNRC2,
FAM99B, IGFBP3, CEP112, H2AC4, SYNCRIP, HJV, RPL37, EIF4G2, ROCK2, NR1I3, LRCH4, CPE, H3C2, RNU1-70P, NAP1L5, RPL5, ADGRG6, SNORD67, RN7SL809P, QNG1, RNA5SP115, SOX9, STX5, EIF5, HEXB,
RNU6-97P, HERPUD1, DNAJA1, MAP7D2, APTX, CCN2, F2, TRIM72, SLC18B1, SNRNP48, POLR3GL, ENC1, ANKRD34A, TOX3, H2BC5, H1-4, MIR4647, ATAT1, HNRNPK, CHD1L, RMI1, MIR3193, TFB1M, SLC16A3, C5orf15,
RN7SKP237, SERBP1, ID1, ZNF189, ITIH2, FMO5, DLGAP1-AS2, MRPL50, CAPZA2, SNORA75, CARD6, DEPP1, SNORD20, CCNL1, CASC19, H4C2, RN7SL126P, SNORA21B, SRSF10, MIR3064, SLC35B2, SNORA3B, SLC2A2, MYC, MIR5047,
POLG2, SNORD69, RPL22L1, FAM99A, ADAMTS4, RPL15, SNORA21, SNORA3A, CASC11, GRAMD2A, KRTAP5-6, RN7SL336P, SNORD73A, MXRA7, PEX13, LINC01173, RPL23, PNRC1, CLK1, PUS10, RPS7, FST, SNORD19B, BPIFB6, MTUS1,
ADH5, ERN1, SNORD82, SOD2, TRA2B, EIF1, NORAD, CEP95, PYDC1, RPL27A, SNORD99, PDGFRL, MOB4, SNORD94, SNORA61, SNORD73B, MIR7705, SCN1A, SNORA44, HNRNPA1, CBX5, LINC01291, SNORD19, CPLX4, FOXF2-DT,
NDUFS2, TRNP1, SPMAP1, DDX3X, MPHOSPH10, MCEE, H2BC6, DDX5, SNHG12, CETP, BAAT, SLC17A2, TM4SF18, ZRANB2-AS1, HSP90AB1, SPCS1, RNU6-1330P, LINC00824, HSPD1, CCDC117, FOXQ1, HRG, RPS3A, CD302, PTGER3,
VPS54, DLGAP1-AS1, INS-IGF2, CYP7A1, TMEM212, COQ10B, GLT8D1, GLUL, INS, APOC3, LINC01964, NUDCD1, ENY2, RNU6-31P, LINC01703, PBRM1, MIR186, APOA1-AS, ARMH2, RAB42, RBP4, NFKBIE, CUEDC1, ATP5F1B, H3-3A,
ZFAND5, LINC00261, PTGES3, RNU6-10P, TENT5B, H4C1, RPGRIP1, SERPINE1, AP1S1, APOA4, KLHDC2, RN7SL371P, APOA1, LINC02539, SNORD59A, SLC66A3, SNX14, ZNF331, ALDOB, TIMM23, RAD23B, GMNN, H4C4, GADD45A, MIR6506,
RN7SL163P, CXADR, NFE2, H3C1, RNU6-1285P, COPZ1, COLEC11, KLF3-AS1, PABPC1, LINC00880, TRNAU1AP, GNL3, LIX1L, MIR4653, KLF3, TMEM151B, RNU1-88P, RNY4P36, RN7SL827P, H3C4, TRIM71, AGFG2, VEGFA, PTP4A1, H2AC7,
RNU6-529P, TRIM66, TMEM72-AS1, SNAPC5, H2BC7, SNORA41, PEX39, SNORD51, DDIT4-AS1, C6orf62, RNU4-2, RASSF4, TRIM24, RNU5E-4P, RNU5E-1, RNU4-1, LGR5, MIR4512, TMEM14C, FOXA2, SNAP25-AS1, LIN7A, SNORD65, PCK1, MAML1,
SNORD49A, TOR1AIP2, HFE, RNU7-113P, RNF43, PHYHIPL, NDUFS1, EEF1B2, PKHD1L1, NANOS1, TSPAN8, SNORD49B, RNA5SP95, FTL, ID2-AS1, TPX2, PCBP1, TEDDM1, DDIT4, MIR6797, GFM2, WDR54, PHLDA1, DRC9, RHOB,
SNHG29, BPIFB2, LMLN, RNU1-108P, C2orf81, H1-1, ACSS3, H4C5, SNORD15B, AMD1, ANG, GSAP, RNASE4, NSA2, SNORD18C, SNORA27, FRMD8, MIR618, LDHC, MIR3189, NUDT4, SNORD102, SNORD52, STPG4, SNORD127,
FTH1, RNU6-1029P, ARHGDIA, NRIP1, PIM1, PAQR9-AS1, LRRC69, SNORD18B, CLHC1, JPH4, RPS23, PARP16, RNU5B-1, SNORD1A, VGF, PGRMC2, MIR1208, RNU5A-1, FABP1, RNU5F-1, HMGCR, SHLD2, RPS15A, RNU5D-1, RPS27A,
RNU1-2, SNORD16, GAPDH, SNORD1B, RNA5SP146, CD79A, SNORD63B, ATP6AP1L, SPINK1, MIR5188, TOB1-AS1, ID2, SNORD18A, MBNL3, PRDM10, SNORD48, RNA5SP450, PRDM10-DT, H2BC8, PKN3, TOR1AIP1, HMGN4, H2AC8, HSPA5, SLC25A36,
MIR4295, SNHG32, GLUD1, CPNE1, RBM12, LINC00844, RN7SKP245, SNORD96A, GNPNAT1, MIR1307, TOB1, MRPS23, EIF3J-DT, LASP1, EIF3J, SNORA74A, ZWILCH, UBC, SNORD15A, P4HB, MIR3687-2, TMEM126A, ESR1, SNORD63, VSNL1,
SNORD1C, MIR3648-2, RPL21, PRKAA1, LINC02340, SUN5, PCOLCE, ATF2, LRRC25, RPL35A, UGDH-AS1, CTCFL, PDE6C, SYNJ2-IT1, RPS3, SNORD95, LRRC8D, CCDC57, GRSF1, ARLN, SIL1, NEK10, MATR3, IDH1-AS1, CIBAR1-DT,
OR2K2, HLA-DMA, MIR933, RNASEH1, RNU1-52P, AGBL3, SNHG16, RN7SKP183, UGDH, KYNU, RTKN, SDC3, RNASEH1-DT, PLD1, RNU2-61P, ATP5MK, PAQR9, BRD2, ZNF608, AKR1C2, PDCD11, DUSP16, AGO2, RPS24, FLOT1,
IER3-AS1, ATP5MC3, C1orf52, RNU6-927P, SLC25A38, UGT1A1, CIBAR1, HAL, MIR4727, RNU6-33P, MIR877, RNVU1-34, H2AC6, ERICD, ZFP36L1, MORF4L2-AS1, SNORA74D, H2BC4, U2SURP, CWC25, IER3, MIMS2, AADAC, PLLP, SIRT4,
MORF4L2, SNORA70J, ODAM, BAZ2A, APOH, VAPA, MIR5197, RPL7L1, ETF1, MOGS, INO80B, INO80B-WBP1, WBP1, SLC10A1, ZNF22, ANKRD40CL, RNU6-270P, ZNF408, ARHGEF1, ZRANB2, ZRANB2-DT, FFAR4, ARHGAP1, MRPL53, MYL12A,
SMARCA1, GAST, SNHG4, ZNF22-AS1, NR1D2, MTERF2, RASL11A, LINC02067, CLDN1, CLDN16, RNU6-118P, NUCKS1, RNU6-1092P, LINC02043, MIR8059, RPS19, LINC00525, TANK, LINC01255, CCDC142, TTC31, VIL1, OLMALINC, RNU6-194P, PCOLCE-AS1,
RACK1, BAX, NEDD9, LINC00272, RNF32, ANXA5, MIR4638, PCF11-AS1, POLR3A, AGT, HSPA1B, RN7SL560P, TRIM41, SIAH2-AS1, H3C6, MIR4699, GPC6, EPAS1, SET, FMR1-IT1, RNASE11, DSG2, RNF32-DT, KIF2C, FXYD4,
BORCS5, FBXO5, LOH12CR2, RNU6-1305P, KRT23, PCBP1-AS1, NKIRAS1, RNU6-1048P, RN7SL455P, SPATS2L, PTPRK, RNU6-384P, OR6S1, TARDBP, COX7A2, CSNK1D, BEST1, SCD, RNA5SP195, RNU6-312P, AIMP1, SOD1, LDHA, RN7SL470P, MAN1A1,
GPC5, TUBB, RN7SL815P, NFKBIZ, SIAH2, CYGB, KDELR3, AP1G2, SNORA24B, SNORA70F, MTIF2, ZKSCAN1, RGSL1, ITGB1-DT, MIR3148, HCG11, GDF15, WWC2-AS2, WWC2, SKP2, LMBRD2, ARHGEF28, MIR4491, ATP9A, MANSC1,
FARP1-AS1, CCDC34, ARL6IP1, C6orf136, NAV2-AS3, RN7SL392P, RN7SL353P, TNS2, RPE, MGST2, NEDD4L, MYL12B, SLC17A9, TRPV2, TMEM169, CCDC148-AS1, RNA5SP362, SYNJ2, MDC1, RIN2, CHDH, IL17RB, RNA5SP397, ACER2, ASMER1,
PCF11, TLE1, WASHC5-AS1, IFFO1, KIAA2013, ENPP1, PRSS36, CALM2, LBX2-AS1, PBOV1, PECR, RNU6-1010P, CPNE8, RNU6-264P, LBX2, PCP4L1, MIR135A2, LINC02425, NUCLEOLIN, HNF4A-AS1, MIR3646, HIBCH, USP6NL, ALOX15B, PKM,
IDH1, MIR548H5, NR1H4, CENPV, UBB, AMDHD1, SLC25A45, NAT16, AKIRIN1, PIKFYVE, ZSCAN21, BPIFB3, GAPVD1, TBCCD1, CCDC38, INPP1, RNU6-502P, CCN4, RNY4P34, GHSR, MIR580, ACVR2A, ANKRD42, TMEM263, IRS1,
IL1R1, TAF5, RNA5SP112, VAMP5, TBCK, RNA5SP442, MIR5702, FKBP3, MIR3150BHG, LINC01517, MIR3150B, KAAG1, ST6GALNAC2, MASP2, MIR3159, RNU6-1088P, RNU6-950P, SMARCE1, BCLAF1, LINC00607, LINC01554, EIF2S2, FANCM, TH, COX4I2,
RNU4-49P, PUM1, RN7SL416P, HSPA9, LINC01623, TECTB, MIR6715A, PKD1L1-AS1, KBTBD3, LINC00412, RN7SL390P, GLS, DCDC2, NEU1, UGT1A3, LDLR, MIR6886, PLCB1-IT1, H4C3, SDC1, CENPL, EHBP1, RNU6ATAC41P, DSP, TEX14,
RNU2-4P, RNA5SP140, CTSB, MALSU1, ASAH2, RN7SL734P, DARS2, ANAPC11, SRSF12, RAD51C, DHX35, KLHL35, HPN, AURKA, CSTF1, PCGF1, KRT20, RBM12B-AS1, RNA5SP111, AASDHPPT, H1-3, ALYREF, RN7SL230P, RNU7-156P, SF3B1,
HNRNPF, MIR378F, BZW1, MIR26B, SMLR1, MARF1, ACSL3, LINC00837, NDE1, RNU6-497P, MIR484, WWTR1-IT1, MROH2A, EIF4B, RBM12B, RNU6-875P, LINC00910, DDX17, APOA5, LINC01549, SSB, MIR4686, SQLE, RFC1, ITIH5,
KRTAP2-2, KRTAP2-1, KRTAP1-1, KRTAP1-3, KRTAP1-4, KRTAP1-5, KRTAP3-1, BIRC6-AS1, GTF3C3, LINC01101, SCFD1, ACSL5, CD68, REG4, HMGCS2, COQ3, RNU2-63P, TTI2, RNU11, RNVU1-14, VNN3P, NRAS, RNU5E-6P, CASP10, SRI,
RNVU1-19, RNVU1-15, F11, SLC50A1, RNU7-1, SYCP3, OSBPL10, RNVU1-22, ADH4, DARS1-AS1, ZBTB35, ZFYVE27, RNVU1-6, SNORD13, RNU7-94P, RNU12, RNU5A-8P, ARSB, SNORD118, SEH1L, RNU4ATAC, MIR5580, BIRC6, C1GALT1, SH3D19,
TIAL1, PLOD1, HOMER2, UBE2N, NEK8, RAMAC, SAV1, TTC21B, FMR1, RNY4P17, FXN, DNAJB14, H4C11, POLDIP3, LINC01719, RNU6-958P, HSPA1A, MYOM1, MIR1539, LCLAT1, RN7SL2, RHOH, KRTAP2-3, FMR1-AS1, C18orf32,
H1-6, OSBPL6, C6orf120, MIR7111, PPIL3, MIR4729, DAPK2, WDR27, SNORA10, NIF3L1, C12orf57, GLTPD2, DNPEP, PIWIL2, DARS1, HM13-AS1, NCDN, GNAT2, EGLN1, UPP2-IT1, CCDC181, RNA5SP448, RBMS1, TRIM52, ARG1,
SNORA70, POLR3E, TWNK, PRKCA-AS1, ADAMTSL4-AS1, RAB5IF, SNORD58C, PITX2, TRIM52-AS1, DHCR24, HSPA1L, SLC20A1, MRPL43, MRPL46, MRPS11, ITCH-IT1, RNU6-227P, SNORD36C, SNORA67, LAMC1-AS1, SFXN4, LATS1, MIR6074, GCN1, LINC02435,
VMO1, PTCRA, MAP1LC3B, SPTBN1, SNORA64, NAT10, KIAA0319L, WWP1, BAZ2B, CRLS1, C5, OCRL, GOLGA1, FABP2, RN7SKP223, MIRLET7D, SALRNA3, RN7SL16P, SNORD35A, SNORD87, SNORD36A, CCDC90B, GYS1, SNORD4B, RNU6-395P,
TMEM14B, SNORA72, MCM8-AS1, RNU6-1243P, NDUFB10, RNU6-474P, RN7SKP226, SCMH1, LINC01845, DIPK2A, SNORD34, SNORD42A, RUVBL2, LINC00862, B3GNT6, ITPR2, SNORD89, SNORD36B, AXIN2, USP11, RN7SL653P, ASF1A, RNU6-891P, FUBP1, RAMP1,
PRKCG, RRAGA, SNORD33, KRTAP3-2, KRTAP3-3, KRT40, KRT39, TLCD1, DNAJB4, TMEM89, SAXO1, LRP1-AS, NT5DC3, SCIMP, INTS12, WASHC3, HNRNPA0, SLC9D1, PTPN6, PLEKHH2, DCUN1D2, CHRDL2, LMAN1, BCL10, MED1,
RALGAPA1, SNORD10, FAM20A, ID3, ATP11A-AS1, TAF12, TAF12-DT, AMPD2, SRSF8, SNHG10, TMEM126B, ANGPT2, MIR6757, NADK2, GIPC2, LINC01637, SNORD24, A1CF, RPL4, SNORD4A, RPL10A, TRAPPC4, CATSPER3, TMEM107, SNORD32A,
RGS2, RN7SKP86, PXN, ARHGAP40, TEN1, TEN1-CDK3, RNU1-62P, MEP1A, H2AZ1, ACP1, RN7SL517P, ACOX1, RPS25, ANKRD60, KPNB1, RPS2, RPS11, SNORD58A, NR0B2, SLC16A5, MIR3142, ATF4, LINC00402, TGOLN2, APOLD1,
ZFAND2A, SNHG9, LAG3, LINC01910, MRFAP1, ZFHX2, SNORA80E, GAS1, MID1IP1-AS1, ETFB, PPP2R2A, RNU6-192P, HNRNPLL, SNORA78, JPT1, NPNT, TXNDC2, RN7SL1, MRPS28, SNORD68, SNORD58B, HMGN2, IAPP, MIR1244-1, TMEM9,
NFKBIA, TUBA1B, SMYD2, SNORA53, WFIKKN2, THRSP, RPL3L, THTPA, DKK1, GOSR2, RNU7-55P, TECR, RNA5SP477, MGAT4A, EGLN3-AS1, SCARNA13, CCDC17, SNORA13, RN7SL600P, MINPP1, DLG2, C6orf52, PSMD4, SERPIND1, RPL7A,
PRKG1-AS1, GLRX5, MPDU1, GCNT1, MED22, RNU1-5P, ADAMTS16, LINC00173, LINC02332, GPX2, CAMK2N1, CHD5, KCMF1, RMDN2, PECAM1, SURF2, PAK1IP1, HOTAIRM1, MIRLET7F1, CGA, ISM1-AS1, TMEM167A, SNORD88B, ACP4, SURF1,
PLPP6, RAPGEF6, ELOVL2, ELOVL2-AS1, DENND4A, SNORD111, MIR6776, RPL17-C18orf32, CDK6, RPL13, RN7SKP224, SLC25A51, RN7SL39P, RPL17, CBR4, GSK3A, RPLP1, HOXA1, GPR171, ZFP36L2, MIRLET7A1, SERPINB9P1, RNU6-1250P, DMRTC2, SNORD35B,
SNORA48, LINC02324, ZDHHC12, SNORD88A, TBC1D8B, LYPD4, MIR4424, RNU1-151P, SNORA108, CPVL, RNU6-824P, MARCKS, EPB41L4A-AS1, SNORD42B, RPLP0, LINC00524, LINC02542, LINC02380, LINC00299, PXN-AS1, GAS1RR, XRCC4, LGR4, RN7SL338P, COG1,
DPM3, SIRT1, RIT1, LINC00972, MIR1252, NANOGP8, EIF2A, RDH10, LINC01126, DEPDC1B, RNF151, NSMCE1, POLR1D, KCNJ4, SNORD3H, SH2D4A, VDAC1, FAM47E, RPL13A, NFE2L2, SH3YL1
